Organism: Mus musculus
Source: Mouse Genome Informatics, Mammalian Phenotype annotations of single-gene genotypes

Genes whose perturbation gives this phenotype (30):
- Ano6 (anoctamin 6): Ano6<tm1Avor>/Ano6<tm1Avor> PMID:22936354; Ano6<Gt(RRF355)Byg>/Ano6<Gt(RRF355)Byg> PMID:22936354
- Bmp4 (bone morphogenetic protein 4): Bmp4<tm1.1Jlch>/Bmp4<tm1.1Jlch> PMID:16624858; Bmp4<tm2Blh>/Bmp4<+> PMID:16624858
- Bpnt2 (3'(2'), 5'-bisphosphate nucleotidase 2): Bpnt2<Gt(RST634)Byg>/Bpnt2<Gt(RST634)Byg> PMID:18695242
- can (cartilage anomaly): can/can PMID:5548212
- Ccp110 (centriolar coiled coil protein 110): Ccp110<tm1.2Asw>/Ccp110<tm1.2Asw> PMID:26965371
- Chsy1 (chondroitin sulfate synthase 1): Chsy1<tm1Lex>/Chsy1<tm1Lex> PMID:22280990
- Col2a1 (collagen, type II, alpha 1): Col2a1<tm1Prc>/Col2a1<tm1Prc> PMID:7590256; Col2a1<Dmm>/Col2a1<Dmm> PMID:8192242
- Dym (dymeclin): Dym<Gt(GTR1.3)1Rul>/Dym<Gt(GTR1.3)1Rul> PMID:18852472
- Evc (EvC ciliary complex subunit 1): Evc<tm1Jago>/Evc<tm1Jago> PMID:17660199
- Evc2 (EvC ciliary complex subunit 2): Evc2<tm1.1Vlrp>/Evc2<tm1.1Vlrp> PMID:23026747
- Fgfr3 (fibroblast growth factor receptor 3): Fgfr3<tm1Llm>/Fgfr3<+> PMID:19073250
- Hoxa10 (homeobox A10): Hoxa10<tm1Ipc>/Hoxa10<tm1Ipc> PMID:7667266
- Hoxc10 (homeobox C10): Hoxc10<tm1Emca>/Hoxc10<tm1Emca> PMID:19623272
- Hoxc4 (homeobox C4): Hoxc4<tm1Mrc>/Hoxc4<tm1Mrc> PMID:8660891
- Ihh (Indian hedgehog): Ihh<tm1Amc>/Ihh<tm1Amc> PMID:10465785
- Mir196a-1 (microRNA 196a-1): Mir196a-1<tm1.1Wtsi>/Mir196a-1<tm1.1Wtsi> PMID:26283362
- Myf5 (myogenic factor 5): Myf5<tm1Jae>/Myf5<tm1Jae> PMID:7720708; Myf5<tm1Jae>/Myf5<tm1Jae> PMID:1423602
- Myf6 (myogenic factor 6): Myf6<tm1Eno>/Myf6<tm1Eno> PMID:9268580; Myf6<tm1Thbr>/Myf6<tm1Thbr> PMID:7720708; Myf6<tm1Wb>/Myf6<tm1Wb> PMID:7588068
- Myog (myogenin): Myog<tm1Whk>/Myog<tm1Whk> PMID:8393145
- Postn (periostin, osteoblast specific factor): Postn<tm1Sjc>/Postn<tm1Sjc> PMID:16314533
- Pthlh (parathyroid hormone-like peptide): Pthlh<tm1Hmk>/Pthlh<tm1Hmk> PMID:8314082; Pthlh<tm1Fbe>/Pthlh<tm1Fbe> PMID:14751559; Pthlh<tm1Broa>/Pthlh<tm1Broa> PMID:16355280
- Sik3 (SIK family kinase 3): Sik3<tm1Htake>/Sik3<tm1Htake> PMID:22318228
- smc (spondylo-metaphyseal chondrodysplasia): smc/smc
- Smpd3 (sphingomyelin phosphodiesterase 3, neutral): Smpd3<fro>/Smpd3<fro> PMID:8456819
- Sox5 (SRY (sex determining region Y)-box 5): Sox5<tm1Vlf>/Sox5<tm1Vlf> PMID:11702786
- T (brachyury, T-box transcription factor T): T<c>/T<+> PMID:5906493
- Tent5a (terminal nucleotidyltransferase 5A): Tent5a<m1Mhda>/Tent5a<m1Mhda> PMID:26803617
- Wdr19 (WD repeat domain 19): Wdr19<twto>/Wdr19<twto> PMID:22228095
- Wdr35 (WD repeat domain 35): Wdr35<tm2a(EUCOMM)Hmgu>/Wdr35<yeti> PMID:21473986
- Xylt1 (xylosyltransferase 1): Xylt1<npo>/Xylt1<npo> PMID:24161523

Phenotype: short ribs
reduced length of the bones forming the bony wall of the chest
Identifier: MP:0004672
Synonyms: decreased rib length
Parent terms: is a abnormal rib morphology
